Organism: Homo sapiens
Source: Enrichr library GWAS Catalog 2025
Set type: genes mapped to variants associated with a trait
Resource: https://www.ebi.ac.uk/gwas

Genes (43):
- CEP295 (centrosomal protein 295)
- CPNE4 (copine 4)
- MYH13 (myosin heavy chain 13)
- CSMD2 (CUB and Sushi multiple domains 2)
- EN1 (engrailed homeobox 1)
- TMEM132D (transmembrane protein 132D)
- AHR (aryl hydrocarbon receptor)
- DEPDC5 (DEP domain containing 5, GATOR1 subcomplex subunit)
- CFHR2 (complement factor H related 2)
- TAFA2 (TAFA chemokine like family member 2)
- ABI2 (abl interactor 2)
- SEPHS1 (selenophosphate synthetase 1)
- TSFM (Ts translation elongation factor, mitochondrial)
- KCNB1 (potassium voltage-gated channel subfamily B member 1)
- GREB1 (growth regulating estrogen receptor binding 1)
- ZFP14 (ZFP14 zinc finger protein)
- MED18 (mediator complex subunit 18)
- CDKAL1 (CDKAL1 threonylcarbamoyladenosine tRNA methylthiotransferase)
- PERP (p53 apoptosis effector related to PMP22)
- CAST (calpastatin)
- SSTR4 (somatostatin receptor 4)
- FNBP1 (formin binding protein 1)
- KLHL40 (kelch like family member 40)
- PIGV (phosphatidylinositol glycan anchor biosynthesis class V)
- TRPC4 (transient receptor potential cation channel subfamily C member 4)
- MCM2 (minichromosome maintenance complex component 2)
- ASB1 (ankyrin repeat and SOCS box containing 1)
- PNPLA3 (patatin like domain 3, 1-acylglycerol-3-phosphate O-acyltransferase)
- PDCD6IP (programmed cell death 6 interacting protein)
- HDAC4 (histone deacetylase 4)
- PLEKHG1 (pleckstrin homology and RhoGEF domain containing G1)
- ZDHHC18 (zDHHC palmitoyltransferase 18)
- TLE4 (TLE family member 4, transcriptional corepressor)
- PDCD2 (programmed cell death 2)
- DDR2 (discoidin domain receptor tyrosine kinase 2)
- RNF213 (ring finger protein 213)
- SFI1 (SFI1 centrin binding protein)
- DCTN1 (dynactin subunit 1)
- MSX2 (msh homeobox 2)
- SMC2 (structural maintenance of chromosomes 2)
- GADD45G (growth arrest and DNA damage inducible gamma)
- IMPG1 (interphotoreceptor matrix proteoglycan 1)
- PHGDH (phosphoglycerate dehydrogenase)

Set: ALT LEVELS AFTER REMISSION INDUCTION THERAPY IN ACTUTE LYMPHOBLASTIC LEUKEMIA (ALL)
